Organism: Arabidopsis thaliana
Source: Gene Ontology annotations
Aspect: biological process
Evidence codes: IBA biological aspect of ancestor; IEA electronic annotation; IEP expression pattern; IMP mutant phenotype

Genes annotated directly (5):
- ATLIG4 (DNA ligase IV): acts upstream of or within, IMP PMID:12853643
- MIM (P-loop containing nucleoside triphosphate hydrolases superfamily protein): acts upstream of or within, IMP PMID:19737979 | involved in, IEA
- SMC6A (structural maintenance of chromosomes 6A): acts upstream of or within, IMP PMID:19737979 | involved in, IEA
- XRCC4 (DNA ligase IV-binding protein): involved in, IBA
- XRI1: acts upstream of or within, IEP PMID:19187040

GO term: response to X-ray
Any process that results in a change in state or activity of a cell or an organism (in terms of movement, secretion, enzyme production, gene expression, etc.) as a result of X-ray radiation. An X-ray is a form of electromagnetic radiation with a wavelength in the range of 10 nanometers to 100 picometers (corresponding to frequencies in the range 30 PHz to 3 EHz).
Identifier: GO:0010165
Synonyms: response to X-ray radiation stimulus
Parent terms: is a response to ionizing radiation
